Phenotype: AB lineage variant
Species: Caenorhabditis elegans
Database: WormBase phenotype annotations
Description: The descendants of the AB blastomere exhibit variations in developmental programs compared to their counterparts in control animals.
Identifier: WBPhenotype:0000097
Parent terms: is a cell physiology phenotype; is a embryonic cell lineage variant

Genes whose perturbation gives this phenotype (12):
- ale-1: (allele) WBPaper00002773
- apr-1 (Adenomatous polyposis coli protein;Adenomatous polyposis coli protein-related protein 1): (RNAi) WBPaper00002998
- apx-1 (Anterior pharynx in excess protein 1;Delta-like protein;EGF-like domain-containing protein): (allele) WB:WBVar00094644
- glp-1 (glp-1/Notch intracellular domain): (allele) WBPaper00001008
- lat-1 (Latrophilin-like protein 1): (allele) WBPaper00035406
- lit-1 (Serine/threonine kinase NLK): (allele) WBPaper00002946
- lsy-25: (allele) WBPaper00030973
- mex-1 (C3H1-type domain-containing protein): (allele) WBPaper00001584
- mex-3 (Growth-regulating factor;K Homology domain-containing protein): (allele) WBPaper00002572
- pop-1 (Protein pop-1): (RNAi) WBPaper00002998
- skn-1 (BZIP domain-containing protein;Protein skinhead-1): (allele) WBPaper00001521
- unc-3 (Transcription factor unc-3): (allele) WBPaper00046563
